Organism: Mus musculus
Source: miEAA, GO Annotations indirect mature

microRNAs (10):
- mmu-miR-149-5p
- mmu-miR-124-3p
- mmu-miR-24-3p
- mmu-miR-5134-5p
- mmu-miR-26a-5p
- mmu-miR-30e-5p
- mmu-miR-181a-5p
- mmu-miR-15a-5p
- mmu-miR-3074-1-3p
- mmu-miR-340-5p

microRNA set: SUMO binding (GO:0032183)
